Organism: Homo sapiens
Source: Enrichr library TISSUES Curated 2025
Set type: genes or proteins expressed in a tissue or cell type
Resource: https://tissues.jensenlab.org/Search

Genes (514):
ANKRD12, ADAM10, PTGES2, LRMDA, HSPE1, SCFD1, COTL1, MMRN1, PDE4D, HSPD1, GIT1, SYTL4, AMPD2, RAB31, NCKIPSD, ARPC2, ACSS2, ADCY6, APRT, MAP2K2, PCDHA2, PEAR1, TNIK, EIF4EBP1, HTR2A,
RAB3GAP2, EIF4G1, CYB5R1, SEPTIN11, P2RY1, SEPTIN2, ABLIM3, MAP3K7, PRMT5, GP9, PFKL, SELENOP, CD9, BAG6, CERS2, MLC1, FLNC, HBA2, TMEM40, KRT1, SPTBN1, DBI, LIMS1, SUSD1, NAGK,
RABEP1, EIF4H, VAMP3, SCRN1, F5, ADRA2A, ZNF185, COG5, PPP1R12A, SRC, MAPRE2, PRDX5, PTPN12, GSTP1, CTPS1, SCAMP2, PPP1R2, TC2N, P4HB, DDTL, TMSB15C, CLIC4, UBE2G1, VCP, ASAP1,
CCNY, EHD3, ATP8A1, LOC112694756, F11R, THBS1, CLPTM1, SRP68, CCT6A, EEF1G, VWF, SAMHD1, LGALS1, GLB1, PDHA1, SBDS, ARHGAP1, STX7, MAPK13, TUBA4A, CAPZA2, BCR, PRKAR1A, ABCF1, MAPK1,
FLNA, MPIG6B, RHOA, PRKAA1, CD63, PRKCB, MTHFD1, HDGF, FARSA, SYNRG, S100A6, ERBIN, STXBP5, DOK3, BCL11B, SORT1, POTEF, MYO18B, YWHAB, WAS, GSN, FKBP1A, ECH1, VASP, MTSS1,
CTSA, NPLOC4, MAP3K2, RSU1, APP, CTSD, TBXA2R, MICALL2, NSFL1C, RAB11A, TJAP1, ARHGEF12, NCK1, MAP1B, SNTB1, RAB27B, NAPSA, ASAH1, ISL1, ACLY, YARS1, PDLIM7, AP1M1, PPIA, YWHAG,
TMEM109, ANKS1A, DCXR, CD2AP, CCT4, SRGAP2, EPS15, SUGT1, YWHAH, CD151, CAMK1, EIF3D, TSC1, TBC1D5, CDKN2D, SEC22B, PKM, PRKCA, NRBP1, PCDHB11, PDCD10, ARPC3, VPS72, VDAC2, EMILIN1,
PCDHB16, FRMD4B, RAB6A, MAP4, AGFG1, PTK2B, DOK1, LYN, CARD9, MYO18A, CNN2, IRS2, CXCL5, TUFM, PKN2, RAPGEF2, RCHY1, ARHGAP35, TSTD1, OSTF1, CLU, DDX18, UBL4A, HUWE1, RPN2,
DMTN, EIF4ENIF1, EPPK1, HSP90AB1, PLA2G4C, SERPINA1, PPY, ALAD, PPBP, YWHAE, TXNL1, FCER1G, OSBPL3, S100A9, FGB, ANXA3, SULT1A3, RALA, PTPN7, CSNK2A3, MYH9, DYNLRB1, TGFB1, SEPTIN6, CDS2,
MSN, DSTN, PGRMC1, KSR1, MAVS, UTY, RAP2B, SPNS1, CALU, CLASP1, TSC22D4, DNAJC5, LY6G6F, SYAP1, ANK1, SLC9A1, NANOS3, IPO7, SEPTIN5, USP24, PDLIM1, LSM14A, APOA1, RAN, ESYT1,
ANKIB1, CDC42EP1, PPA2, ACBD3, PRKCSH, CANX, MAP3K5, CAPZB, PPP1R9B, RAP1B, RTN1, PYGB, UBE2K, PDAP1, MINK1, FBXL20, MARK2, PLPPR2, HSP90B1, PRKAB1, TJP2, GP1BB, RPS14, CFH, ZC3HAV1,
SHANK3, RAB37, DBN1, P2RX1, ITGB3, TBXAS1, EIF5B, PPME1, NPHS1, COPS3, RARS1, WDR1, YWHAQ, SPTB, BTK, DIAPH1, CASS4, IL6ST, EIF2S3, TMX1, FGD3, YWHAZ, ABHD16A, ENDOD1, PGM2,
AP3B1, FA2H, PELO, TMBIM1, TCP1, IFT81, KRT12, MAGED2, HYOU1, REPS1, PPID, STK10, CAPN2, FHOD1, RAB32, TRIP10, LYPLAL1, TNS1, RAB1A, LASP1, ETF1, HPSE, RAB14, TMSB15B, CCDC22,
GLYAT, SLC6A4, CGN, ABI1, TMEM258, TPM4, GAPDH, PPP1CA, HINT1, RAI1, ECE1, AHSG, GP5, MAPK14, RUVBL2, UBA7, PDIA3, PSMD5, TAGLN2, PSMD11, LCP2, S100A4, ITGA6, ABLIM1, SLC18A2,
KALRN, PLOD2, RGS18, PSMC2, TIMP1, SERPINC1, DBNL, CHMP2A, SHC2, SNX17, BNIP2, ACTG1, ERO1B, PTGS1, NCK2, AKR1C1, SERPINB1, CARHSP1, PDCD5, ARPC1B, IFI35, PRKAR2A, TMEM245, TUBB, ATP2A3,
OSBP, CTTN, STK39, DNM1, ARL6IP5, TPM3, PDLIM5, BOLA2B, VPS4B, AP3D1, MYCBP, GAS2L1, FGA, PSEN1, HSP90AA1, NEK2, DCTN2, LIMA1, ARPC5, VAPB, SCARF1, DAD1, ATP5PO, CCT2, SULT1A4,
MYO9B, DOCK10, GPD2, UBE2V2, ADD3, SH3GL1, CLTC, HADHB, EIF4G3, IQGAP2, JPT1, TKT, MANF, SNAP23, TRPC6, ZYX, ADD1, PTDSS2, EBAG9, TOMM70, ARPC4-TTLL3, CLIP2, PRKCD, SKIC2, NECTIN4,
ZDHHC8, GLDC, PPP1R14A, VDAC1, EIF4G2, SLC39A7, TAOK1, ERP44, PTGES3, NDUFA11, COPB2, ITPKB, STARD3NL, COG3, ASAP2, EHD1, FLII, SEC13, SEMA4D, LPIN2, FGG, PRRC2A, MTDH, EMD, RABGEF1,
MATK, RETREG2, GNG5, CTIF, HSPB1, MYLK, TREML1, TM9SF4, TLN1, CCDC6, VCL, PLA2G4A, CD36, LTBP1, ITGA2, FYB1, STIM1, HPS4, SVIL, PDE3A, FERMT3, PSMD12, ARHGEF2, VTN, EIF2B5,
GMIP, CAVIN2, DNM1L, CMTM6, IVD, UBE4A, SNX3, ARHGAP6, ZW10, PECAM1, MOB1A, GP1BA, LMAN1, GRK2, RASA3, CD109, HBA1, FBF1, KIF13B, SEPSECS, CD68, EXOC1, TTR, COASY, ACTN1,
CAP1, RAP1A, CD226, DTD1, GRAP2, SORD, C3, FYN, UBASH3B, ABRACL, PPP1CB, NCAPG, SYK, NHERF1

Gene list: BLOOD PLASMA
